Organism: Canis lupus familiaris
Source: Gene Ontology annotations
Aspect: biological process
Evidence codes: IEA electronic annotation

Genes annotated directly (1):
- THY1 (Thy-1 cell surface antigen): involved in, IEA

Further genes annotated to more specific terms (4):
- EPHA4 (EPH receptor A4)
- KREMEN1 (kringle containing transmembrane protein 1)
- PTPRS (protein tyrosine phosphatase receptor type S)
- RTN4RL1 (reticulon 4 receptor like 1)

GO term: negative regulation of neuron projection regeneration
Any process that stops, prevents, or reduces the frequency, rate or extent of neuron projection regeneration, the regrowth of neuronal processes such as axons or dendrites following their loss or damage.
Identifier: GO:0070571
Parent terms: is a negative regulation of neuron projection development; is a negative regulation of response to stimulus; is a negative regulation of developmental process; is a regulation of neuron projection regeneration
Regulates: negatively regulates neuron projection regeneration
Child terms with annotated genes: negative regulation of axon regeneration (4)
